Disease: Charcot-Marie-Tooth disease type 2A2A
Species: Xenopus laevis
Database: Alliance of Genome Resources disease annotations
Description: A Charcot-Marie-Tooth disease type 2 that has material basis in heterozygous mutation in the MFN2 gene on chromosome 1p36.22.
Identifier: DOID:0110155
Synonyms: autosomal dominant axonal Charcot-Marie-Tooth disease type 2A2; autosomal dominant axonal Charcot-Marie-Tooth disease, type 2A2A; CMT2A2A
Parent terms: is a autosomal dominant disease; is a Charcot-Marie-Tooth Disease Type 2A2
Evidence codes: IEA electronic annotation

Associated genes (2):
- mfn2.L (mitofusin 2 L homeolog): implicated via orthology, IEA based on MFN2 (Hsa)
- mfn2.S (mitofusin 2 S homeolog): implicated via orthology, IEA based on MFN2 (Hsa)
